Disease: Charcot-Marie-Tooth disease recessive intermediate D
Species: Caenorhabditis elegans
Database: Alliance of Genome Resources disease annotations
Description: A Charcot-Marie-Tooth disease intermediate type that has material basis in homozygous mutation in the COX6A1 gene on chromosome 12q24.
Identifier: DOID:0110203
Synonyms: autosomal recessive intermediate Charcot-Marie-Tooth disease D; autosomal recessive intermediate Charcot-Marie-Tooth disease type D; CMTRID; COX6A1-RELATED CONDITION; RI-CMT type D
Parent terms: is a Charcot-Marie-Tooth disease intermediate type; is a autosomal recessive disease
Evidence codes: IEA electronic annotation

Associated genes (1):
- cox-6A (Cytochrome c oxidase subunit 6A, mitochondrial): implicated via orthology, IEA based on COX6A1 (Hsa), Cox6a1 (Mmu)
